Organism: Candida albicans SC5314
Source: Gene Ontology annotations
Aspect: cellular component
Evidence codes: IEA electronic annotation

Genes annotated directly: part of, IEA (7):
CAALFM_C500790CA, CAALFM_C601920CA, CAALFM_C700250CA, CAALFM_C703840WA, CAALFM_CR08900CA, PAP1, VPS22

GO term: Mei2 nuclear dot complex
A ribonucleoprotein complex that forms during meiotic prophase in a fixed position in the horsetail nucleus; contains Mei2 and meiRNA. May play a role in the progression of meiosis I.
Identifier: GO:0033620
Synonyms: Mei2 dot
Parent terms: is a nuclear protein-containing complex; is a ribonucleoprotein complex
